PMC3190105__F1
Homo sapiens, Harmonizome dataset PFOCR Pathway Figure Associations 2024

TLR-dependent and JAK/STAT-dependent signaling pathways in microglia (Pathway Figure Optical Character Recognition, )

Study: PMC3190105
Link: https://pfocr.wikipathways.org/figures/PMC3190105__F1.html
Set type: pathway
Association: protein-pathway associations extracted from figures in published literature
Measurement: association by literature curation

Genes (16):
TLR2 MYD88 TLR6 IFNGR1 JAK1 IFNGR2 TIRAP TRAF6 IRF3 TLR1 TRAF3 IRAK1 IRF7 JAK2 TANK STAT1
